RNA polymerase III complex
Nakaseomyces glabratus CBS 138, Gene Ontology annotations

RNA polymerase III, one of three nuclear DNA-directed RNA polymerases found in all eukaryotes, is a multisubunit complex; typically it produces 5S rRNA, tRNAs and some of the small nuclear RNAs. Two large subunits comprise the most conserved portion including the catalytic site and share similarity with other eukaryotic and bacterial multisubunit RNA polymerases. The remainder of the complex is composed of smaller subunits (generally ten or more), some of which are also found in RNA polymerase I and others of which are also found in RNA polymerases I and II. Although the core is competent to mediate ribonucleic acid synthesis, it requires additional factors to select the appropriate template.

Identifier: GO:0005666
Synonyms: DNA-directed RNA polymerase III complex
Parent terms: is a DNA-directed RNA polymerase complex; is a nuclear protein-containing complex
Aspect: cellular component
Evidence codes: IEA electronic annotation

Genes annotated directly (2):
- CAGL0H08415g: part of, IEA
- CAGL0I07799g: part of, IEA
